GO term: translation initiation ternary complex
Species: Rattus norvegicus
Database: Gene Ontology annotations
Description: A ribonucleoprotein complex that contains aminoacylated initiator methionine tRNA, GTP, and initiation factor 2 (either eIF2 in eukaryotes, or IF2 in prokaryotes). In prokaryotes, fMet-tRNA (initiator) is used rather than Met-tRNA (initiator).
Identifier: GO:0044207
Synonyms: translation initiation (ternary) complex
Parent terms: is a ribonucleoprotein complex; part of cytoplasm
Aspect: cellular component
Evidence codes: IDA direct assay

Genes annotated directly (1):
- Eif2s1 (eukaryotic translation initiation factor 2 subunit alpha): part of, IDA PMID:2450747
